Organism: Homo sapiens
Source: LncTarD

Positively regulated targets (2):
- P2X7R: Juvenile idiopathic arthritis, immune response(+); PMID 32467993
- RORª├t: Juvenile idiopathic arthritis, immune response(+); PMID 32467993

Negatively regulated targets (1):
- FOXP3 (forkhead box P3): Juvenile idiopathic arthritis, immune response(+); PMID 32467993

Regulator (lncRNA or gene): RP11-340F14.6
